# protein localization to bicellular tight junction

Organism: Sus scrofa
Source: Gene Ontology annotations
Aspect: biological process
Evidence codes: IEA electronic annotation

A process in which a protein is transported to, or maintained in, a location within a bicellular tight junction.

Genes annotated directly (2):
- ACTG1 (actin gamma 1): involved in, IEA
- F11R (F11 receptor): involved in, IEA

Identifier: GO:1902396
Synonyms: protein localisation in tight junction; protein localisation to tight junction; protein localization in tight junction
Parent terms: is a protein localization to cell-cell junction
